Atrial cell, Heart
Mus musculus, CellMarker 2.0

Papers: Differential Expression Levels of Integrin alpha6 Enable the Selective Identification and Isolation of Atrial and Ventricular Cardiomyocytes. PloS one 2015 (PMID 26618511)
Tissue: Heart
Condition: normal

Marker genes (3):
- Itga5 (integrin alpha 5 (fibronectin receptor alpha)): experiment (PMID 26618511)
- Itga1 (integrin alpha 1): experiment (PMID 26618511)
- Itga6 (integrin alpha 6): experiment (PMID 26618511)
